# RU 24969

Organism: Homo sapiens
Source: Probes & Drugs

Targets (20):
- HSD17B10 (hydroxysteroid 17-beta dehydrogenase 10): biochemical pActivity 4.5
- ALDH1A1 (aldehyde dehydrogenase 1 family member A1): biochemical pActivity 4.5
- HTR5A (5-hydroxytryptamine receptor 5A): agonist; biochemical pActivity 6.0
- HTR1A (5-hydroxytryptamine receptor 1A): agonist; biochemical pActivity 9.0
- HTR7 (5-hydroxytryptamine receptor 7): agonist; biochemical pActivity 6.9
- HTR2B (5-hydroxytryptamine receptor 2B): agonist; biochemical pActivity 6.9
- CYP3A4 (cytochrome P450 family 3 subfamily A member 4): biochemical pActivity 5.9
- CYP1A2 (cytochrome P450 family 1 subfamily A member 2): biochemical pActivity 6.6
- HTR1B (5-hydroxytryptamine receptor 1B): agonist; biochemical pActivity 8.1
- KMT2A (lysine methyltransferase 2A): biochemical pActivity 4.45
- MAPT (microtubule associated protein tau): biochemical pActivity 4.7
- HTR5BP (5-hydroxytryptamine receptor 5B, pseudogene): biochemical pActivity 6.4
- MAPK1 (mitogen-activated protein kinase 1): biochemical pActivity 4.8
- HTR1F (5-hydroxytryptamine receptor 1F): biochemical pActivity 6.8
- MEN1 (menin 1): biochemical pActivity 4.45
- HTR1D (5-hydroxytryptamine receptor 1D): agonist; biochemical pActivity 7.7
- HTR2A (5-hydroxytryptamine receptor 2A): agonist; biochemical pActivity 6.9
- KDM4E (lysine demethylase 4E): biochemical pActivity 4.5
- HTR6 (5-hydroxytryptamine receptor 6): agonist; biochemical pActivity 6.2; cellular pActivity 7.1
- HTR2C (5-hydroxytryptamine receptor 2C): agonist; biochemical pActivity 6.8
